Organism: Macaca mulatta
Source: Gene Ontology annotations
Aspect: biological process
Evidence codes: IBA biological aspect of ancestor; IEA electronic annotation

Genes annotated directly (1):
- RUBCNL (rubicon like autophagy enhancer): involved in, IEA; IBA

GO term: autophagosome-endosome fusion
The process in which an autophagosome fuses with an endosome to create an intermediate autophagic organelle called amphisome.
Identifier: GO:0061910
Parent terms: is a vesicle fusion; part of macroautophagy
